RPS6KA2 (ribosomal protein S6 kinase A2)
Homo sapiens, KEA3, GTEx.coexp library

Content: genes co-expressed with the kinase across GTEx samples

Co-expressed genes (300):
ABCA3 ABL2 ACVRL1 ADAM10 ADAM9 ADAMTS12 ADAMTS2 ADGRF5 AGPAT4 ALCAM AMOTL2 ANGPT1 ANKRD40 ANLN ANXA5 APBB2 APLP1 ARHGAP22 ARHGAP31 ATP11A ATP2C1 AZI2 B3GALT2 BBS10 BCAS1
BDNF-AS BMPR2 CALU CAV1 CCBE1 CCDC85A CD59 CDC14B CDC42BPB CDC50A CDH11 CDK18 CDK2AP1 CHADL CHST2 CLDND1 CLMP CNP CNTNAP4 COL5A2 COL6A3 COPA CPM CRK CTHRC1
CYP4B1 DENND5A DLC1 DNAJC15 DOCK1 DOCK9 DPY19L1 DPY19L4 DPYSL2 DPYSL5 DSEL DYNC1I2 DYNC1LI2 DYNC2H1 ECHDC1 EDNRB EIF2AK4 ELAPOR2 ENPP2 ERMN FAM124A FAM171A1 FAP FBN1 FEZ1
FGD5-AS1 FGF14-AS2 FGF2 FMNL2 FSTL1 FYN G6PC3 GALNT15 GAS6-DT GDF11 GGT5 GJC2 GMFB GNA12 GOLIM4 GPR62 HAPLN2 HEATR5A HECW2 HEG1 HHIP HIF3A HTR7P1 IFT80 IL6ST
IMPACT IPO9 IRS2 ITGAV ITGB1 JCAD KIDINS220 KIF6 LAMA2 LAMB1 LAMC1 LANCL1 LARP6 LINC00601 LINC00609 LINC00639 LINC00968 LINC01111 LINC01445 LINC03122 LMCD1-AS1 LMF1-AS1 LOX LPAR1 LRP1
MAG MAGI2-AS3 MAP4K4 MAP9 MATN3 MBP MIGA1 MIR4527HG MME MOBP MOG MTCL3 MVB12B NAP1L1 NAPSA NAV1 NAV3 NDST1 NFYB NID1 NKAIN2 NKX2-2 NKX6-2 NORAD NUCKS1
NUDT16 OLFML3 OSBPL1A PAFAH1B2 PALM2AKAP2 PAPPA PAQR6 PCDH18 PCDH9 PCDHGA12 PCDHGA4 PCDHGB1 PCDHGB2 PCDHGB7 PDCL PDGFRA PEA15 PEAK1 PHLDB1 PKP4 PLAAT3 PLCL1 PLEKHB1 PLOD3 PLP1
PLXND1 POGK POLR3H PPP2CB PRKD1 PRR16 PRRG1 PTPN11 PTPRB PTPRG PTPRM PXDN QKI RAP2A RAPGEF5 RASAL2-AS1 RBMS2 RCN1 RECK RGCC RHOBTB2 RHOBTB3 RIMOC1 RIN2 ROS1
RPGR RPS6KA2-IT1 RS1 RTL6 RTN4 S1PR1 SAR1A SASH1 SCARB2 SEC14L5 SEC22C SEC62 SELENON SEMA5A SEPTIN11 SEPTIN2 SEPTIN8 SERINC1 SERINC3 SFTA1P SFTA2 SFTPA1 SFTPA2 SFTPB SFTPD
SHROOM4 SLC30A9 SLC34A2 SLC35A5 SLC44A1 SLC66A1LP SNX30 SPART SPRED1 SPRED2 SPTBN1 SRGAP1 SRPX SSB STARD3NL STARD8 STX2 STXBP6 SVEP1 SYNJ2 SYT15 TANC2 TAOK1 TBC1D12 TBC1D16
TBC1D5 TCEAL3 TCEAL8 TEK TENM3 TFPI TGFBR2 THSD1 TLCD5 TLN2 TMEM119 TMEM126B TMEM144 TMEM151A TMEM165 TMEM167A TMEM184B TMEM204 TMEM230 TMX3 TRAK2 TRAM1 TRAM1L1 TRAM2 TRAM2-AS1
TRIM44 TSEN15 TTYH2 TUBA1A TWIST2 UFM1 UGT8 ULBP3 USP33 VAMP3 VGLL3 VPS35L VPS41 VTI1B VWF WASHC5 WWC2 ZCCHC24 ZDHHC9 ZEB2 ZFR ZFYVE16 ZNF469 ZNF621 ZNF664
